Set: PMC4548914-12866 2015 508 MOESM1 ESM.xlsx-HMO Vs LAC LAC up-Gene
Species: Homo sapiens
Database: Enrichr library Rummagene signatures
Study: PMC4548914
Set type: gene sets mined from supplementary tables of open-access papers
Resource: https://rummagene.com/

Labelled up (26):
BIRC3, CAMK2A, IL10RA, TP53TG5, HOXB3, RCAN1, CXCL2, HEY2, FKBP5, CXCL10, SPX, LYZ, AKR1B10, TENT5C, CXCL3, LRRK2, PTCD1, VIM, MED7, AKR1B15, NFKBIA, SULT1B1, CCL20, CXCL1, ICAM1,
PADI1
